Organism: Mus musculus
Source: Gene Ontology annotations
Aspect: biological process
Evidence codes: IEA electronic annotation

Genes annotated directly (2):
- Alad (aminolevulinate, delta-, dehydratase): involved in, IEA
- Tspo (translocator protein): involved in, IEA

Further genes annotated to more specific terms (1):
- Mdm2 (MDM2 proto-oncogene)

GO term: response to vitamin B1
Any process that results in a change in state or activity of a cell or an organism (in terms of movement, secretion, enzyme production, gene expression, etc.) as a result of a vitamin B1 stimulus.
Identifier: GO:0010266
Synonyms: response to thiamin; response to thiamine
Parent terms: is a response to vitamin; is a response to alcohol; is a response to nitrogen compound
Child terms with annotated genes: cellular response to vitamin B1 (1)
